POLR3E (Homo sapiens): relations recorded in MSigDB transcription factor motif sets

POLR3E has its expression controlled by ATF4; BACH2; EGR1; EGR2; EGR3; HIF1A; JUN; MAX; MYC; MYCN; SP1; TCF3; TFAP4; YY1.